microRNA set: musculoskeletal movement
Species: Mus musculus
Database: miEAA, miRPathDB GO Biological process mature

microRNAs (1):
mmu-miR-3062-5p
